GO0006561 proline biosynthetic process
Homo sapiens, miEAA, miRWalk GO mature

microRNAs (8):
hsa-miR-940, hsa-miR-20a-5p, hsa-let-7e-5p, hsa-miR-128-3p, hsa-miR-16-5p, hsa-miR-124-3p, hsa-miR-744-5p, hsa-miR-34a-5p
